GAD Gene-Disease Associations
Organism: Homo sapiens
Source: Harmonizome
Gene-disease associations curated from genetic association studies

DAOA, DTNBP1, FZD3, GRM3, NRG1 (methamphetamine psychosis; disease cluster belonging to disease group chemdependency (Genetic Association Database))
CTLA4, MIF (allogeneic stem cell transplantation; disease cluster belonging to disease group immune (Genetic Association Database))
ACE (cough; coughing; hypertension; disease cluster belonging to disease group unknown (Genetic Association Database))
GNB3 (dyspepsia; gastroesophageal reflux; irritable bowel syndrome; disease cluster belonging to disease group unknown (Genetic Association Database))
AIRE (addison disease; candidiasis; hypoparathyroidism; polyendocrinopathies, autoimmune; disease cluster belonging to disease group immune (Genetic Association Database))
PSEN1 (memory impairment, subjective; disease cluster belonging to disease group neurological (Genetic Association Database))
MMP3 (degeneration of intervertebral discs; disease cluster belonging to disease group aging (Genetic Association Database))
ACE (panic attack; disease cluster belonging to disease group psych (Genetic Association Database))
IL10 (gallbladder diseases;)
HERC2 (iris color; Color of the iris. (Experimental Factor Ontology, EFO_0003949))
IL6 (subclinical carotid atherosclerosis; disease cluster belonging to disease group cardiovascular (Genetic Association Database))
RNF212 (recombination, genetic; Production of new arrangements of DNA by various mechanisms such as assortment and segregation, CROSSING OVER; GENE CONVERSION; GENETIC TRANSFORMATION; GENETIC CONJUGATION; GENETIC TRANSDUCTION; or mixed infection of viruses. (Experimental Factor Ontology, EFO_0004293))
CYP2D6, HAVCR2 (asthma; rhinitis; disease cluster belonging to disease group immune (Genetic Association Database))
APOE (inflammation; memory disorders; disease cluster belonging to disease group immune (Genetic Association Database))
ADH4 (alcohol dependence; drug dependence; disease cluster belonging to disease group chemdependency (Genetic Association Database))
ACE, APOC1 (age-associated memory impairment; disease cluster belonging to disease group aging (Genetic Association Database))
GDF6, OTX2, RAX, SOX2, VSX2 (anophthalmos; coloboma; eye abnormalities; microphthalmos; disease cluster belonging to disease group vision (Genetic Association Database))
APOE, MAPT (posterior cortical atrophy; Posterior Cortical Atrophy (PCA) is a rare progressive neurodegenerative disorder with a typical onset between 50-65 years of age characterized by progressive impairment of higher visual processing skills and other posterior cortical functions without any evidence of ocular abnormalities. (Orphanet Rare Disease Ontology, Orphanet_54247))
APOC3, DMPK, LDLR (carotid artery intima-media thickness; disease cluster belonging to disease group cardiovascular (Genetic Association Database))
DPYD (5-flurouracil toxicity; disease cluster belonging to disease group pharmacogenomic (Genetic Association Database))
HLA-DQB1 (fatigue; sleep initiation and maintenance disorders; disease cluster belonging to disease group unknown (Genetic Association Database))
NAT1 (von hippel-lindau tumour; disease cluster belonging to disease group cancer (Genetic Association Database))
UGT1A1, UGT1A6 (gilbert syndrome; A bilirubin metabolic disorder that involves elevated levels of unconjugated bilirubin as bilirubin is not being conjugated as a result of reduced glucuronyltransferase activity. (Human Disease Ontology, DOID_2739))
CACNA1C, NGF, NTF4 (disease models, animal)
GSTP1, NQO1, PTPN11 (metaplasia; stomach neoplasms; disease cluster belonging to disease group cancer (Genetic Association Database))
ADRB2, IL13 (childhood asthma; disease cluster belonging to disease group immune (Genetic Association Database))
MAPT (dementia; tauopathies; disease cluster belonging to disease group psych (Genetic Association Database))
ERCC4 (radiation toxicity; disease cluster belonging to disease group unknown (Genetic Association Database))
ERCC6 (cockayne syndrome or the desanctis-cacchione variant of xeroderma pigmentosum; disease cluster belonging to disease group other (Genetic Association Database))
BMP5, CALM2, COL1A1, IL6 (osteoarthritis, hip)
